Organism: Homo sapiens
Source: Enrichr library Enrichr Users Contributed Lists 2020
Set type: gene lists contributed by users
Resource: https://maayanlab.cloud/Enrichr

Genes (75):
- ABCD2 (ATP binding cassette subfamily D member 2)
- AGPAT2 (1-acylglycerol-3-phosphate O-acyltransferase 2)
- ATP2A2 (ATPase sarcoplasmic/endoplasmic reticulum Ca2+ transporting 2)
- CDK8 (cyclin dependent kinase 8)
- CDK9 (cyclin dependent kinase 9)
- CLEC2D (C-type lectin domain family 2 member D)
- COL27A1 (collagen type XXVII alpha 1 chain)
- CSAD (cysteine sulfinic acid decarboxylase)
- CSRP3 (cysteine and glycine rich protein 3)
- CTAGE1 (cutaneous T cell lymphoma-associated antigen 1)
- CTAGE15 (CTAGE family member 15)
- CTAGE4 (CTAGE family member 4)
- CTAGE6 (CTAGE family member 6)
- CTAGE8 (CTAGE family member 8)
- CTAGE9 (CTAGE family member 9)
- CXCL1 (C-X-C motif chemokine ligand 1)
- CXCL2 (C-X-C motif chemokine ligand 2)
- CXCL3 (C-X-C motif chemokine ligand 3)
- CYP17A1 (cytochrome P450 family 17 subfamily A member 1)
- CYP26A1 (cytochrome P450 family 26 subfamily A member 1)
- CYP39A1 (cytochrome P450 family 39 subfamily A member 1)
- DBP (D-box binding PAR bZIP transcription factor)
- DUSP1 (dual specificity phosphatase 1)
- EEPD1 (endonuclease/exonuclease/phosphatase family domain containing 1)
- EHHADH (enoyl-CoA hydratase and 3-hydroxyacyl CoA dehydrogenase)
- FABP2 (fatty acid binding protein 2)
- FGL1 (fibrinogen like 1)
- FHL2 (four and a half LIM domains 2)
- FILIP1L (filamin A interacting protein 1 like)
- FOXQ1 (forkhead box Q1)
- G0S2 (G0/G1 switch 2)
- HAAO (3-hydroxyanthranilate 3,4-dioxygenase)
- HES6 (hes family bHLH transcription factor 6)
- HEXB (hexosaminidase subunit beta)
- HHEX (hematopoietically expressed homeobox)
- HMGCR (3-hydroxy-3-methylglutaryl-CoA reductase)
- HP (haptoglobin)
- HPR (haptoglobin-related protein)
- HYI (hydroxypyruvate isomerase (putative))
- ID2 (inhibitor of DNA binding 2)
- IGFBP1 (insulin like growth factor binding protein 1)
- IL1R1 (interleukin 1 receptor type 1)
- KCNK3 (potassium two pore domain channel subfamily K member 3)
- KHK (ketohexokinase)
- KLHDC7A (kelch domain containing 7A)
- KRT18 (keratin 18)
- LHPP (phospholysine phosphohistidine inorganic pyrophosphate phosphatase)
- LPIN1 (lipin 1)
- LPL (lipoprotein lipase)
- MCM10 (minichromosome maintenance 10 replication initiation factor)
- ME1 (malic enzyme 1)
- MIA2 (MIA SH3 domain ER export factor 2)
- MREG (melanoregulin)
- MYOM1 (myomesin 1)
- N4BP2L1 (NEDD4 binding protein 2 like 1)
- NDRG1 (N-myc downstream regulated 1)
- PCK1 (phosphoenolpyruvate carboxykinase 1)
- PHLDA1 (pleckstrin homology like domain family A member 1)
- PIM3 (Pim-3 proto-oncogene, serine/threonine kinase)
- PLA2G12A (phospholipase A2 group XIIA)
- REG4 (regenerating family member 4)
- RORC (RAR related orphan receptor C)
- SALL1 (spalt like transcription factor 1)
- SEMA5B (semaphorin 5B)
- SGK1 (serum/glucocorticoid regulated kinase 1)
- SLC2A4 (solute carrier family 2 member 4)
- SLC38A2 (solute carrier family 38 member 2)
- SLC41A2 (solute carrier family 41 member 2)
- SLC45A3 (solute carrier family 45 member 3)
- SMAD9 (SMAD family member 9)
- SOCS2 (suppressor of cytokine signaling 2)
- SREBF1 (sterol regulatory element binding transcription factor 1)
- ST3GAL5 (ST3 beta-galactoside alpha-2,3-sialyltransferase 5)
- TAT (tyrosine aminotransferase)
- TXNIP (thioredoxin interacting protein)

Set: Enriched UAb126
